myoblast differentiation involved in skeletal muscle regeneration
Mus musculus, Gene Ontology annotations

The process in which a relatively unspecialized satellite cell acquires specialized features of a myoblast. This occurs as part of skeletal muscle regeneration. A myoblast is a mononucleate cell type that, by fusion with other myoblasts, gives rise to the myotubes that eventually develop into skeletal muscle fibers.

Identifier: GO:0014835
Parent terms: is a myoblast differentiation; part of skeletal muscle tissue regeneration
Aspect: biological process
Evidence codes: IDA direct assay; IMP mutant phenotype

Genes annotated directly (5):
- Xirp1 (xin actin-binding repeat containing 1): involved in, IMP PMID:25582411
- Mir489 (microRNA 489): acts upstream of or within, IDA PMID:22358842
- Mapk14 (mitogen-activated protein kinase 14): acts upstream of or within, IMP (occurs in myoblast) PMID:20610565
- Dicer1 (dicer 1, ribonuclease type III): acts upstream of or within, IMP PMID:22358842
- Wnt10b (WNT family member 10B): acts upstream of or within, IMP (occurs in tibialis anterior; results in acquisition of features of myoblast) PMID:15673614
